Organism: Rattus norvegicus
Source: Alliance of Genome Resources disease annotations
Evidence codes: IEA electronic annotation

Associated genes (1):
- Pex3 (peroxisomal biogenesis factor 3): implicated via orthology, IEA based on PEX3 (Hsa), Pex3 (Dme)

Disease: peroxisome biogenesis disorder 10A
A Zellweger syndrome that has material basis in homozygous mutation in the PEX3 gene on chromosome 6q24.
Identifier: DOID:0080484
Synonyms: PBD10A; peroxisome biogenesis disorder 10A (Zellweger)
Parent terms: is a peroxisomal biogenesis disorder; is a Zellweger syndrome
